SESTD1 (Homo sapiens): relations recorded in MSigDB transcription factor motif sets

SESTD1 has its expression controlled by CDX2; ETS2; FOXC1; LEF1; MEF2A; NR3C1; SOX5; STAT4; STAT6.